# conotruncal

Organism: Homo sapiens
Source: Harmonizome dataset GeneRIF Biological Term Annotations
Set type: biological term
Association: gene-biological term associations from literature-supported statements describing functions of genes
Measurement: association by literature curation

Genes (14):
RFC1 TBX1 GCLM KCNH2 TGFB1 NOS3 MTHFR LPP CRKL VEGFA GATA4 TGFBR2 GDF1 TYMS
